# condensed nuclear chromosome

Organism: Arabidopsis thaliana
Source: Gene Ontology annotations
Aspect: cellular component
Evidence codes: IBA biological aspect of ancestor; IDA direct assay

A highly compacted molecule of DNA and associated proteins resulting in a cytologically distinct nuclear chromosome.

Genes annotated directly (7):
- 3xHMG-box1 (HMG (high mobility group) box protein): colocalizes with, IDA PMID:21781122; IBA
- 3xHMG-box2 (HMG (high mobility group) box protein): colocalizes with, IDA PMID:21781122; IBA
- ASY1 (DNA-binding HORMA family protein): located in, IDA PMID:12186950; IDA PMID:15854901
- CUL1 (cullin 1): located in, IDA PMID:12058059
- MSH4 (MUTS-like protein 4): located in, IDA PMID:15489296
- MSH5 (MUTS-homologue 5): located in, IDA PMID:18318687
- MUS81 (Restriction endonuclease, type II-like superfamily protein): located in, IDA PMID:18182028

Genes annotated directly: is active in, IBA (6):
RAD50, RAD51, BARD1, BRCA1, DMC1, AHP2

Further genes annotated to more specific terms (11):
ZYP1a, HEI10, AT4G18490, AT3G28370, AT4G24710, AT2G33793, AT1G33500, RAD9, ZYP1b, AT1G52530, MRE11

Identifier: GO:0000794
Parent terms: is a nuclear chromosome; is a condensed chromosome
Child terms with annotated genes: chiasma (1); checkpoint clamp complex (2); synaptonemal structure (9)
